Organism: Mus musculus
Source: miEAA, GO Annotations indirect mature

microRNAs (17):
mmu-miR-466k mmu-miR-466d-5p mmu-miR-129-5p mmu-miR-466p-5p mmu-miR-297a-5p mmu-miR-1198-5p mmu-miR-466a-5p mmu-miR-297c-5p mmu-miR-298-5p mmu-miR-1187 mmu-miR-466l-5p mmu-miR-297b-5p mmu-miR-675-3p mmu-miR-466e-5p mmu-miR-511-3p mmu-miR-466i-5p mmu-miR-377-3p

microRNA set: lithocholic acid receptor activity (GO:0038186)
